# NFATC2

Organism: Homo sapiens
Source: Harmonizome dataset JASPAR Predicted Transcription Factor Targets
Set type: transcription factor
Association: target gene-transcription factor associations predicted using known transcription factor binding site motifs
Measurement: association by computational motif search

nuclear factor of activated T-cells, cytoplasmic, calcineurin-dependent 2. This gene is a member of the nuclear factor of activated T cells (NFAT) family. The product of this gene is a DNA-binding protein with a REL-homology region (RHR) and an NFAT-homology region (NHR). This protein is present in the cytosol and only translocates to the nucleus upon T cell receptor (TCR) stimulation, where it becomes a member of the nuclear factors of activated T cells transcription complex. This complex plays a central role in inducing gene transcription during the immune response. Alternate transcriptional splice variants encoding different isoforms have been characterized. [provided by RefSeq, Apr 2012] (NCBI Entrez Gene Database, 4773)

Genes (117):
TRIM42 CFAP58 HEPACAM2 CD40LG ZCCHC8 EHD1 SMAD3 OR2H2 TRIO CD3D H1-10 CD248 LGALS3 PSMA3 GSTO1 YIPF1 PDSS1 KLHL20 DNPH1 SPTSSB TMEM196 GSDMD CCL4 TRMT1 RLBP1
RFX5 IGFL4 LRRC69 BRD4 NCKAP5 IL12RB2 TMEM218 CNTN4 CCL20 NEDD9 RGS18 CCL4L2 NINJ2 SCGB1D4 CCL4L1 GUK1 ZNF713 HEYL NLGN4Y IPO9 MTMR10 CRYGA FAM174C GOT1L1 WNT2B
CSF2 SFMBT2 SLC26A5 DIRAS1 VRK3 NACC1 DOK1 METTL22 CDK14 TMEM141 TNF IL4 CLEC5A DEF6 TBXAS1 RPS23 LIMCH1 IRF4 GABPB1 CGNL1 HCLS1 LRRC4C KBTBD11 ZNF222 GPR155
SEMA5A MICU1 SDCBP BCKDK CD3G SMPDL3A PYGM ARFGEF3 IL17D CALD1 SRI RACK1 TNFRSF10B SSTR1 AFF3 NHERF2 CDON TFAP2E PLS1 MALSU1 GPATCH4 SESTD1 IGDCC4 GZMK TM9SF3
MVD NEK2 CPA3 MIMS1 MYH13 XCL2 SDR16C5 IL2 BCL11A BACE1 GPR12 TMCO4 IFNE TINAG PTCH1 TMPRSS4 NUP58

Link: http://www.ncbi.nlm.nih.gov/gene/4773
